# ingression involved in gastrulation with mouth forming second

Organism: Bos taurus
Source: Gene Ontology annotations
Aspect: biological process
Evidence codes: IEA electronic annotation

The migration of individual cells into the embryo involved in deuterostomic gastrulation.

Genes annotated directly (1):
- CRB2 (crumbs cell polarity complex component 2): involved in, IEA

Identifier: GO:0055111
Parent terms: is a cell migration involved in gastrulation; part of gastrulation with mouth forming second
